Organism: Rattus norvegicus
Source: miEAA, GO Annotations indirect mature

microRNAs (7):
- rno-miR-203a-3p
- rno-miR-21-5p
- rno-miR-29a-3p
- rno-miR-29b-3p
- rno-miR-29c-3p
- rno-miR-31a-5p
- rno-miR-34a-3p

microRNA set: roof of mouth development (GO:0060021)
